Organism: Macaca mulatta
Source: Gene Ontology annotations
Aspect: biological process
Evidence codes: IEA electronic annotation

Genes annotated directly (1):
- GDF15 (growth differentiation factor 15): involved in, IEA

GO term: negative regulation of multicellular organism growth
Any process that stops, prevents, or reduces the frequency, rate or extent of growth of an organism to reach its usual body size.
Identifier: GO:0040015
Synonyms: negative regulation of body growth; negative regulation of body size
Parent terms: is a regulation of multicellular organism growth; is a negative regulation of developmental growth; is a negative regulation of multicellular organismal process
Regulates: negatively regulates multicellular organism growth
